# Hoxa4 (homeobox A4)

Organism: Mus musculus
Source: RegNetwork

Targets (3):
- Th (tyrosine hydroxylase)
- Hoxa4 (homeobox A4)
- Nfe2 (nuclear factor, erythroid derived 2)
